SCN11A (Homo sapiens): relations recorded in curated interaction databases

SCN11A interacts with HSPA5 (BioGRID) [PMID 36042349]; LACC1 (IntAct) [PMID 27478939].